Phenotype: melatonin biosynthetic process
Species: Danio rerio
Database: ZFIN single-gene phenotypes, by affected structure or process
Description: The chemical reactions and pathways resulting in the formation of melatonin (N-acetyl-5-methoxytryptamine).
Identifier: GO:0030187
Synonyms: melatonin anabolism; melatonin biosynthesis; melatonin formation; melatonin synthesis
Parent terms: is a melatonin metabolic process; is a indole-containing compound biosynthetic process; is a hormone biosynthetic process
Aspect: biological process

Genes whose perturbation gives this phenotype (1):
- hcrtr2 (hypocretin receptor 2): (disrupted) hcrtr2<hu2098/hu2098> ZDB-PUB-091215-50
